infantile hypophosphatasia
Homo sapiens, Rat Genome Database disease ontology annotations

A hypophosphatasia that has material basis in homozygous or compound heterozygosity mutation in the gene encoding tissue-nonspecific alkaline phosphatase (ALPL) on chromosome 1p36.

Identifier: DOID:0110914
Synonyms: HOPS; HPPI; phosphoethanolaminuria
Parent terms: is a hypophosphatasia
Evidence codes: EXP inferred from experiment; IAGP association of genotype and phenotype; ISS sequence or structural similarity

Genes annotated directly (2):
- ALPL (alkaline phosphatase, biomineralization associated): EXP from CTD; IAGP from ClinVar; IAGP from OMIM; 25 more
- COL11A2 (collagen type XI alpha 2 chain): IAGP from ClinVar PMID:28492532
